TUHR10TKB
Homo sapiens, Harmonizome dataset CCLE Cell Line Gene CNV Profiles

A immortal human kidney-derived cell line cell that has the characteristics: Japanese renal carcinoma cells expressing HLA-A2402. Cell growth is slow. (Cell Line Ontology, CLO_0050896)

Set type: cell line
Association: gene-cell line associations by copy number variation of gene across cell lines
Measurement: copy number variation by microarray

High copy number (527):
TPST1 KAZN MIR4488 LRRC10B SYT7 SDHAF2 SAXO4 ARHGAP24 RPLP0P2 FADS3 ME3 DAGLA MYRF-AS1 MYRF MIR1908 FADS2 FEN1 TMEM258 MIR611 FADS1 UBL4A LAGE3 PLXNA3 GDI1 FAM50A
ATP6AP1 ADA MIR3646 PKIG TTPAL HNF4A SERINC3 PRR15 FKBP14 MTURN PLEKHA8 MIR550A1 MIR550B1 ZNRF2 SCRN1 TRIL LOC100506497 WIPF3 JAZF1-AS1 CPVL MIR4656 AP5Z1 FOXK1 PSMG3 TFAMP1
PSMG3-AS1 PYURF PIGY HERC6 HERC5 PPM1K HOXA1 HOXA2 HOTAIRM1 ZDHHC4 INTS15 ZNF853 ZNF12 TAX1BP1 JAZF1 CREB5 CHN2 GRID2IP FAM220A MIR148A KDELR2 RAC1 CYTH3 NPY MICALL2
INTS1 TMEM184A MAFK OSBPL3 GSDME SNX10 PALS2 PMS2CL CBX3 KIAA0087 LINC02860 HNRNPA2B1 DAGLB MRM2 NFE2L3 LOC441204 NUDT1 SNX8 SKAP2 ELFN1 MIR4655 HOTTIP HOXA11 HOXA13 HOXA11-AS
HOXA9 MIR196B HOXA10 HOXA3 HOXA10-HOXA9 HOXA4 HOXA5 HOXA6 HOXA7 HOXA-AS3 HOXA10-AS CHST12 EIF3B NUP42 RNF216P1 PAPOLB RADIL RBAKDN RBAK RBAK-RBAKDN MMD2 CCDC126 CLK2P1 FAM221A MIR339
CARD11 TRA2A RPS2P32 GPNMB MALSU1 IGF2BP3 FAM13A-AS1 CYCS NPVF SPMIP4 AIMP2 MAD1L1 EIF2AK1 USP42 OCM SLC29A4 LOC100506178 IL6 TOMM7 SNORD93 DPY19L2P3 MIR550A3 ZNRF2P2 HYCC1 ICOSLG
DNMT3L NAP1L5 HERC3 CFAP410 PFKL AIRE LINC01548 PAXBP1-AS1 EPCIP EPCIP-AS1 CFAP298 EVX1 FAM13A HIBADH MIR155 LINC00515 MIR155HG GABPA JAM2 ATP5PF LINC00158 KRTAP10-3 KRTAP10-1 KRTAP10-2 TSPEAR-AS2
KRTAP10-4 KRTAP10-5 KRTAP10-7 BRAT1 AMZ1 TTYH3 KRTAP19-2 KRTAP19-4 KRTAP19-3 KRTAP19-1 KRTAP19-5 KRTAP13-3 KRTAP13-4 KRTAP15-1 ZNF815P FLJ44511 PDGFA GRIK1-AS1 GPR146 GPER1 KRTAP13-1 KRTAP23-1 MIR4327 KRTAP13-2 KRTAP27-1
KRTAP26-1 KRTAP25-1 CLDN8 LINC00307 KRTAP24-1 RNF216-IT1 TNRC18 ZFAND2A UNCX MIR4648 LFNG WIPI2 LOC646762 TCP10L LINC00160 LINC01426 OLIG1 OLIG2 SSR4P1 PICSAR LINC00163 UBE2G2 SUMO3 PTTG1IP CLIC6
FOXL3-OT1 LOC442497 RNF216 DIP2A-IT1 LINC00310 DONSON SYNJ1 PAXBP1 KRTAP12-2 KRTAP12-1 KRTAP10-8 KRTAP10-11 KRTAP12-4 KRTAP12-3 KRTAP10-9 KRTAP10-12 IL10RB-DT IFNAR2 FAM20C KLHL7 LOC339622 APP KRTAP19-8 GET4 LRRC3
LRRC3-DT TRPM2 KRTAP10-6 ADAP1 SUN1 RRP1 CSTB LOC284837 PDXK KRTAP6-1 KRTAP20-4 KRTAP20-1 KRTAP21-3 KRTAP6-2 KRTAP22-1 KRTAP22-2 KRTAP6-3 KRTAP21-1 KRTAP11-1 KRTAP21-2 KRTAP19-7 KRTAP20-2 KRTAP20-3 KRTAP19-6 DNAAF5
KRTAP8-1 PRKAR1B KRTAP7-1 ACTB FSCN1 FBXL18 MIR589 CLDN17 SNORA70 RPL10 IFNGR2 MRAP KLHL7-DT LINC00159 MIS18A SOD1 SMIM11 KCNE2 SCAF4 RUNX1-IT1 RCAN1 CRYZL1 PMS2 C21orf58 PCNT
YBEY SLC5A3 SLX9 LINC01547 ITGB2 ITGB2-AS1 LINC00649 IFNAR1 MRPS6 SON GART ADAMTS1 LINC00113 MIR4759 ADAMTS5 GATD3 PWP2 LINC00161 ATP5PO RRP1B IQCE EVA1C URB1-DT SNORA80A URB1
GNA12 DNASE1L1 TAFAZZIN TMEM50B ADARB1 CHLSN GRIK1-AS2 STK31 KCNE1 MIR802 HEMK2 MCM3AP-AS1 LSS MCM3AP LINC00314 DNAJC28 KRTAP10-10 MRPL39 AGPAT3 TRAPPC10 PRMT2 CYP2W1 COX19 POFUT2 LOC642852
DSCAM-AS1 LINC00323 DSCAM-IT1 MIR4760 CYYR1 LINC00189 BACH1 LOC100129027 GRIK1 MAP3K7CL USP16 CCT8 LTN1 RWDD2B COL18A1-AS2 COL18A1-AS1 MIR3197 PLAC4 BACE2 MX2 MX1 FAM3B SPATC1L FTCD RIPK4
LINC00111 LINC00479 LINC00112 ITSN1 D21S2088E COL6A1 STEAP1B ZNF890P CBS U2AF1 WDR4 ZNF716 PRDM15 PRPS1L1 SNX13 ZNF295-AS1 ZBTB21 SETD4 CBR1 DYRK1A CCZ1 S100B PKNOX1 RUNX1 TFF3
ABCG1 PCBP3 VPS26C DSCR9 SP4 PCP4 TIAM1 RPL23P8 SP8 TMEM196 ABCB5 CRYAA NDUFV3 PDE9A ANO3 PIGP RIPPLY3 FERD3L IL10RB COL6A2 UMODL1-AS1 CDCA7L TFF2 LINC00319 KCNJ6
IGSF5 DSCAM BRCC3 MTCP1 FUNDC2 CMC4 FAM3A MACC1-AS1 RAPGEF5 MACC1 POLR1F MIR3146 TWIST1 C2CD2 RSPH1 TFF1 TMPRSS3 TMLHE UBASH3A CBR3 DIP2A SIM2 LINC00313 CHAF1B B3GALT5
COXFA4 RAB39B ITGB8 CLIC2 ETS2 G6PD IKBKG DNAH11 HLCS CBR3-AS1 SLC37A1 LINC00114 MORC3 MIOS RPA3 UMAD1 CLDN14 CRPPA-AS1 TSPEAR SH3BGR LCA5L BZW2 SMIM9 F8 CTAG2
SCIN SLC10A3 LINC00317 LINC00320 ARL4A KCNJ15 C1GALT1 LINC00308 TMEM106B PER3P1 PSMG1 TSPAN13 DSCR10 MEOX2 GET1 BRWD1-AS1 SOSTDC1 ANKMY2 GLCCI1 AHR DSCR4 MIR664B DKC1 SNORA36A GAB3
SNORA56 PHF14 DOP1B ICA1 AGR2 BRWD1 HDAC9 DSCR8 HMGN1 COL28A1 B3GALT5-AS1 LRRC72 LOC100131257 TTC3 VBP1 MPP1 CRPPA NXPH1 AIG1 LOC100133286 AGR3 THSD7A VWDE TMPRSS15 DGKB
HUNK LINC03147

Low copy number (468):
LINC00620, HP, SLC5A4, HPR, VGLL4, ATG7, FAM124B, LINC00278, ASTE1, SLC7A1, RPTOR, ACSM2A, MPP7, CTDSPL, PIK3R4, COL6A4P2, ABTB1, PODXL2, KBTBD12, ECPAS, TRH, TMCC1-DT, COL6A6, SNORA58, MIR5704,
MIR548I1, CFAP92, GP9, RAB43, CNBP, MSL2, ISY1, ISY1-RAB43, NUDT16, LOC339874, NUDT16L2P, PPARG, TMCC1, NUP210P1, TXNRD3, CADM2, ATP2C1, H1-8, RHO, MRPL3, COPG1, HMCES, MBD4, SNORA7B, IFT122,
EFCC1, CHST13, KLF15, C3orf22, MUC13, H1-10-AS1, H1-10, FAM86JP, UGT2B15, UROC1, PLXNA1, ZXDC, CFAP100, ALDH1L1-AS1, TNFRSF11B, MTSS1, MGLL, ZBTB11-AS1, IMPG2, ZBTB11, ARB2BP, PCNP, PDCL3P4, TRMT10C, ALG1L1P,
MIR5092, HEG1, SNX4, OSBPL11, RPL32P3, EFCAB12, ROPN1B, CHCHD6, ALDH1L1-AS2, SLC41A3, PCCB, ZNF148, TRPC3, RPL24, OR5H14, OR5AC2, OR5H1, OR5H15, OR5K1, GPR15, CLDND1, OR5K2, ST3GAL6-AS1, ST3GAL6, CEP97,
SENP7, OR5H2, OR5H6, OR5K4, MIR5002, UMPS, PLXND1, CCDC14, ROPN1, ALDH1L1, CDC50CP, RIOX2, GABRR3, OR5K3, CPOX, NXPE3, TFG, ITGB5, SLC12A8, MYLK-AS1, DHFR2, HSPBAP1, SLC49A4, LOC100129550, NSUN3,
MSI2, TOMM70, LNP1, TBC1D23, CD86, GOLGB1, IQCB1, CRYBG3, ARL6, STX19, PARP14, DTX3L, PARP15, LINC00879, COL8A1, TMEM45A, NFKBIZ, ZPLD1, NIT2, LINC01205, LINC00488, C3orf85, DPPA2, DPPA4, QRFPR,
GAP43, MIR3921, MIR198, CFAP91, COX17, NR1I2, LRRC58, ILDR1, HGD, NDUFB4, RABL3, SLC15A2, STXBP5L, EAF2, TEX55, B4GALT4, UPK1B, KPNA1, WDR5B, FAM162A, MYLK, PDIA5, NECTIN3-AS1, CD200R1L, ZBED2,
SLC35A5, CCDC80, CD200R1, GTPBP8, TAGLN3, C3orf52, MIR567, RMP64, SLC9C1, GCSAM, TMPRSS7, LOC152225, DRD3, ZNF80, QTRT2, CFAP44-AS1, MIX23, CSTA, MIR4796, NEK11, CASR, GPR156, POPDC2, ARGFX, HCLS1,
ARL13B, PARP9, LINC00636, ZFHX4, NECTIN3, PLCXD2, ABHD10, MIR568, PROS1, TIGIT, DCBLD2, MIR4446, SPICE1, USF3, NAA50, SIDT1, PLA1A, RETNLB, ADCY5, GSK3B, IGSF11-AS1, ADPRH, TIMMDC1, TMEM39A, POGLUT1,
CD80, CCDC54, BBX, LINC00635, ATP6V1A, CD96, BTLA, PHLDB2, ZDHHC23, CCDC191, CFAP44, TRAT1, ZBTB20-AS1, FSTL1, POLQ, LINC00882, HHLA2, GTF2E1, CIP2A, ADGRG7, ABI3BP, CMSS1, FILIP1L, DZIP3, IFT57,
ATG3, BOC, GSTTP2, CD47, CBLB, FAM74A1, IGSF11, MYH15, ARHGAP31, CDKN2B, CD200, COL6A5, MORC1, HACD2, SESTD1, MIR3134, ZNF442, ALCAM, ZNF799, SEC22A, SPANXA2-OT1, ZNF433, ZNF763, ZNF491, ZNF440,
SEMA5B, GRAMD1C, CDKN2B-AS1, LILRA3, ZNF833P, ZNF823, ZNF563, ZNF439, ZNF441, SUGP2, NR2C2AP, RFXANK, HAPLN4, NCAN, TM6SF2, TMEM161A, MEF2B, ZNF627, ZNF20, ZNF878, ZNF69, DELEC1, POTEM, BORCS8, BORCS8-MEF2B,
EPHA6, ARMC6, GUCA1C, ACP5, MIR4322, EIF3G, DNMT1, S1PR2, SNORD105, SNORD105B, P2RY11, SHFL, ZNF625, ZNF44, ZNF788P, ZNF136, ZNF625-ZNF20, ZNF700, ZNF653, PRKCSH, CNN1, ELOF1, ODAD3, ELAVL3, ECSIT,
RGL3, SWSAP1, EPOR, CILP2, NDUFA13, TSSK6, YJEFN3, SUGP1, SLC25A42, RDH8, FBXO40, ZNF844, RAB3D, TMEM205, PLPPR2, ANGPTL8, SLC38A7, YIPF2, TIMM29, MAU2, MIR1181, TMED1, MIR199A1, FCF1, RPS6KL1,
AREL1, YLPM1, PROX2, DLST, FOS, LINC01220, PGF, NEK9, TMED10, JDP2, ACOT6, PNMA1, KIAA0586, PSMA3, ACOT4, DNAL1, TOMM20L, DACT1, TIMM9, OR11H12, ZNF682, PPAN-P2RY11, PPAN, C3P1, DHRS7,
TYK2, CDC37, GPR135, L3HYPDH, MIR4709, NPC2, ISCA2, ZNF410, ENTPD5, PTGR2, MOB4, MARS2, RFTN2, CCDC159, PDE4A, C2orf66, GTF3C3, LOC100130452, KANK2, GOT2, ZC2HC1C, MLH3, EIF2B2, ACYP1, SNORA46,
SNORA50A, ATG4D, KRI1, MIR1238, CDKN2D, S1PR5, MIR638, GMIP, LPAR2, PBX4, KCNAB2, ARID4A, GPATCH2L, C19orf38, CARM1, ACTR10, LRR1, RPS29, MGAT2, RPL36AL, DNAAF2, SIX1, LOC642426, SIX6, MRPL4,
ICAM1, COL5A3, ANGPTL6, FDX2, ZGLP1, RAVER1, C14orf39, CCDC175, JKAMP, BBOF1, ALDH6A1, HSPE1-MOB4, HSPE1, HSPD1, SF3B1, COQ10B, MIR4505, GINS3, NDRG4, SETD6, OR7G3, OR7G1, FBXL12, ZNF846, ZNF812P,
UBL5, PIN1, CCDC150, ZNF559, ZNF559-ZNF177, OR7E24, ZNF177, ZNF699, OR7D4, ZNF561, ZNF561-AS1, SPC24, ZNF562, ZNF266, OR7D2, ZNF426, TSPAN16, DOCK6
